Gene set: MP_URINARY_BLADDER_INFLAMMATION
Species: Mus musculus
Database: MSigDB 2026.2.Mm, Mammalian Phenotype Ontology
Description: local accumulation of fluid, plasma proteins, and leukocytes in the urinary bladder
Exact source: MP:0009646

Members (10):
Chrna3 Gstk1 Ahr Mep1a Upk1a Slc33a1 Scara5 Esr2 Grhpr Cd209b
